Organism: Drosophila melanogaster
Source: Alliance of Genome Resources curated wild-type expression

Genes expressed here (1):
- ato (atonal): (larval stage, transcript expression) PMID:8324823; (prepupal stage, transcript expression) PMID:8324823; 1 more

Structure: chordotonal organ of tegula
Chordotonal organ found in the tegula.
Identifier: FBbt:00004361
Parent terms: is a chordotonal organ of wing; part of tegula
